Kinase: MAP3K7 (mitogen-activated protein kinase kinase kinase 7)
Species: Homo sapiens
Database: KEA3, PTMsigDB library
Content: substrates from PTMsigDB

Substrates (23):
HNRNPA2B1, TAB1, HDAC4, LDHA, POLD2, KSR1, ATAT1, PRKAA2, TUBA1B, RAB1A, MAP2K6, TUBB, GAPVD1, FLNA, HSP90B1, EIF4B, PTPN3, EEF1A1, HDAC5, E2F1, MAP3K7, RBMX, HDAC7
